TBP (TATA-box binding protein)
Homo sapiens, ChEA3 tissue library, lymphatic

Content: genes co-expressed with the factor in samples of this tissue

Co-expressed genes (300):
RHOA DCP1B TAF3 SUPT20H RP11-762I7.5 NPAT CIDECP1 RP11-254B13.4 XRCC1 NFYC TAMM41 NDE1 MEI1 SAP130 ZNF346 EMSY MIMS1 KMT2E DYM ZNF764 RMC1 PRUNE1 TMEM156 SCAPER TOR1AIP1
IL2RG TMEM69 CWC22 RNFT1 DDX47 PSME3 ARHGDIB RP11-449H3.3 MAPRE2 USP42 RFFL CTD-2370N5.3 RP11-526D8.11 MTM1 PARP11 NUDT6 NRBP1 ZNF540 ARPC2 ACYP1 RAB5B LSM12P1 HEATR5B RP1-130H16.18 SH3BGRL3
SRRM1 MKRN2 SLC4A1AP C18ORF21 ZNF143 MTRR FYTTD1 TRAF3IP2 PAK2 FBXO48 PBDC1 KIF2A CHRNB1 NSMCE2 ZNF384 PPP1R11 ZNF182 MUL1 CRYZL1 RP11-468E2.4 FIP1L1 CLNS1A DAMA-236L13.20 PSME1 UBE2F
GID4 MED31 ECD MOB3A JMJD6 QNG1 SPTY2D1 PAPOLG YWHAB COMMD7 CCNK ZNF250 CEP63 TRAPPC2 ZSCAN16 GPR183 RAD1 TMEM39B CHRAC1 HYLS1 ZNF235 THAP2 DCLRE1B DCLRE1C VEZF1
TPM3 NHEJ1 TIMM10B KCTD6 ZNF292 ANKRD27 RNF111 CRLF3 GPR174 ABHD4 UBIAD1 PHF20 SCYL3 ZNF430 RP11-244H3.4 ZNF85 USP39 CBLL1 SNAP29 MBIP RAB39B IL1A TMEM138 NME6 HDAC8
PDCD2L JARID2 MAT2B RIOK1 DALRD3 CUTC CDC73 TMEM179B SIN3A TJAP1 MRPS10 GMCL1 PSMB2 ZNF236 INTS9 PEX11B CTD-2021K4.1 ZNF92 DNAJA2 AD000671.6 CREB3 P2RX4 FSAF1 FXYD5 DROSHA
SELENOS PSPN POC5 TCEANC CCDC59 TOX4 RHOG ZNF490 TBC1D22B BCAS2P2 CNOT4 SKAP1 EXOC2 RP11-807C20.2 RAD51C MYCBP VPS33A GCNT7 MIER1 BMAL1 GAB3 CTC-432M15.3 FOXJ2 CASC3 ZNF35
PCIF1 SRPK1 C10orf88 SLC10A7 PIM2 STAG3L4 TMCO6 CCNDBP1 TMPPE CYTIP GIT2 BCORL1 YWHAZ PRIMPOL TRIM21 MED23 HNRNPMP1 RABIF NCR1 GPR18 TRAF6 AC010733.5 DYNLT3 ELOVL1 SYNRG
RP11-484D2.3 BIRC3 SUPV3L1 TXK PHF21A GPR68 RNF6 SLC29A3 GOLGA7 POC1B ZNF180 RP4-756H11.5 LRRTM4 FAM120B PRMT2 RP11-667M19.9 SLC9B2 AP000936.1 TRNAU1AP RP4-742C19.12 TBC1D10A LIX1L AP2B1 SLC7A6OS MAML1
EIF2B4 DERL1 RFX7 PYROXD2 LRRC8D CLDND1 CMTM1 TTLL5 SRR PORCN TMBIM6 AC008074.1 HELZ PABPC1P3 CENPL INSL3 MPHOSPH10 UCP2 C5orf22 MISO1 ZNF335 ARHGAP9 ZNF420 CSF2 SLC17A5
ATAD2B TYROBP TUBD1 RP11-457M11.6 ADAM3A ATG4A NBR2 ASB7 RNPC3 C9orf78 CD58 RAB8B SMG8 TTLL4 ZFP36L1 CCR7 ABITRAM ZKSCAN8 WDR53 RP11-62J1.3 AC024060.1 MMGT1 AP3M1 TIMM22 POLR2A
CD96 CD226 RXFP1 C10orf95 SIRAL1 PKNOX1 DUSP18 CALCOCO2 AL365181.1 STK26 ARMC7 FRRS1 TPP2 BORA TAPBP GORASP2 GOLGA8Q R3HDM1 RPL21P8 SPICE1 CA5BP1 ZNF620 NCR3 PROSER1 APOBEC3H
